Transcription factor: GMEB2 (glucocorticoid modulatory element binding protein 2)
Species: Homo sapiens
Database: ChEA3 tissue library, pancreas
Content: genes co-expressed with the factor in samples of this tissue

Co-expressed genes (300):
SETD1A CHERP ZNF282 ZNF628 SART1 ZNF574 RAVER1 STRN4 SMPD4 VAC14 ZNF777 ZNF598 DDX54 ZNF512B SH3GL1 ATAD3A AP5B1 SCAF1 SETD1B PPAN-P2RY11 PRPF6 PCNX3 XAB2 AP2A1 PITPNM1
NELFB ARHGAP39 RNF40 RPS6KA4 AXIN1 FBRS NCLN ATG2A ZNF865 WIZ ELL ITPK1 NDOR1 RELT E2F4 EDC4 BCL9L FBXL19 CDC42EP2 ZNF646 TBC1D10B NCAPH2 HSF1 RELA ZC3H18
PTPN23 SCYL1 GJD3 BAG6 ZNF687 NOC4L NCOR2 RNF31 ZBTB45 CACTIN PTBP1 SAMD1 INTS1 ITGA3 ADRM1 ZNF212 CIC CTU2 TBL3 BCAR1 ZNF335 RP11-958N24.1 CHMP1A WDR24 EHD1
ZNF341 POLD1 REXO1 MAP1S UPF1 PKN1 TRMT61A FLII LAMA5 SLC2A4RG TRAF7 XYLT2 CORO1B TAF4 MAP3K11 FBXL14 VARS1 BOP1 AKT1 PRR12 LIMK1 CIZ1 SF3A2 PIEZO1 TTLL12
C19orf47 PKD1P1 MEN1 DNAJC5 RALY SCRIB SLC1A5 NLRX1 RNF123 RFX1 TUT1 TPD52L2 SPTBN2 TRIM11 TMEM129 MGAT4B ZNF213 C15orf62 DIDO1 ABHD17AP1 CASKIN2 RIPOR1 PLCD3 TRMT2A ERF
TAF6 SACK1H MEPCE TMEM250 UNC93B1 LRRC14 DHX37 NUMA1 RPTOR SNX8 NECAB3 MED22 TNRC18 SIX5 ALDH16A1 SAMD10 WDR81 TRIP6 ZGPAT DPP9 PPP1R26 PPP6R1 SBF1 GIT1 CAPN1
PLCB3 KLF16 RP11-274B21.4 PEX14 PRKCSH KLHL26 MICALL1 MED15 CLCN7 SNAPC4 DAZAP1 PLEC ORAI1 THOP1 CLUH BAP1 PEX10 VPS51 TRAF2 RBM42 POLRMT MTG2 TIGD5 PYCR3 MED16
ADAM15 PC UCKL1 FPGS SCAMP4 GGN FLYWCH1 RP11-1166P10.1 SLC52A2 CSNK1G2 BRPF1 ABHD16B NR1H2 PPRC1 LRFN4 BOK RPUSD1 CENPB ANKS6 ESS2 ZNF696 CNOT3 KLC2 INPPL1 PLXNB2
SYVN1 GATAD2A DVL1 TOR4A ACTMAP RCE1 NELFA MTA1 ZNF408 CLIP2 ZMYND19 EPHA2 TP73 KIF7 CELSR1 TAB1 TAS1R3 KRT8P45 TMEM201 POLRMTP1 MED26 PPP5C TRIOBP CLN6 ARHGDIA
PNPLA6 BRF1 HGS RANGAP1 RIN1 ATP13A2 GRWD1 C11orf68 MYBBP1A ZNF142 TPRN CEP170B AC112497.1 PCIF1 ZNF707 CEP131 PRRC2A SLC4A2 PAQR4 CCDC85C LIPE HACL2 TCOF1 ATXN2L ZFP64
RXRA GPS1 MPRIP ZFP41 CTB-75G16.1 HGH1 SPINDOC ANAPC2 MLLT1 TOMM40 SGTA NUP210 SHB EHMT2 TONSL ZNF496 ZNF316 HCFC1 ZC3H4 XRCC3 DHX38 RP11-22B23.1 SRRT PPP1R14B LMF2
SSH3 DDX11 CARD10 SGSH MBD3 HELZ2 ARAP1 NCDN PELP1 PACS1 RAB43 DUS1L GHDC TTC7A KMT2B RFNG CNPPD1 AGRN TMEM184B RBM10 MAP7D1 NUP62 CCDC9 BICRA CRTC2
